GO term: protein secretion by the type VIII secretion system
Species: Escherichia coli K-12
Database: Gene Ontology annotations
Description: Protein secretion through the outer membrane via the mechanism used for the secretion of curli subunits.
Identifier: GO:0098777
Synonyms: T8SS
Parent terms: is a protein transport across the cell outer membrane
Aspect: biological process
Evidence codes: IDA direct assay; NAS non-traceable author statement

Genes annotated directly (3):
- csgG (curli secretion channel): acts upstream of or within, IDA PMID:16420357 | involved in, NAS PMID:30018113
- csgF (curli assembly component CsgF): acts upstream of or within, IDA PMID:31932609
- csgE (curli assembly component CsgE): acts upstream of or within, IDA PMID:25219853 | involved in, NAS PMID:30018113

Complexes and other annotated entities (1):
- Curli secretion complex: involved in, NAS PMID:30018113
